# Azaperone

Organism: Homo sapiens
Source: DSigDB
Evidence: PubChem bioassay activity

Targets (2):
- DRD2 (dopamine receptor D2)
- DRD1 (dopamine receptor D1)
